Signature: Viral_Andreas08_18genes
Species: Homo sapiens
Database: GeneSigDB
Description: Table 2. Differentially expressed genes in RASFsn-stimulated chondrocytes (FC ? 1 5; FC ? -1 5; GCOS) showing the expression of already established marker genes of cartilage destruction that failed to meet the stringent twofold regulation criteria
Tissue: Viral
Study organism: Human
Platform: affy_U133A
Source paper: PMID 18205922, Table21

Genes (16):
- ACKR3 (atypical chemokine receptor 3)
- CAT (catalase)
- CCL5 (C-C motif chemokine ligand 5)
- COL10A1 (collagen type X alpha 1 chain)
- COL11A1 (collagen type XI alpha 1 chain)
- COL1A1 (collagen type I alpha 1 chain)
- COL5A1 (collagen type V alpha 1 chain)
- IL1B (interleukin 1 beta)
- IL6 (interleukin 6)
- MMP10 (matrix metallopeptidase 10)
- MMP12 (matrix metallopeptidase 12)
- NFKB1 (nuclear factor kappa B subunit 1)
- PTGES (prostaglandin E synthase)
- SPOCK1 (SPARC (osteonectin), cwcv and kazal like domains proteoglycan 1)
- TNFAIP2 (TNF alpha induced protein 2)
- TNFRSF1B (TNF receptor superfamily member 1B)
